Organism: Homo sapiens
Source: Harmonizome dataset GWAS Catalog SNP-Phenotype Associations
Set type: phenotype
Association: gene-phenotype associations by manual GWAS curation
Measurement: genetic association by data aggregation from genome-wide association and other genetic association studies

Genes (18):
CDK10, AFG3L1P, PIGU, TYR, FTO, LOC100996521, FLACC1, PLA2G6, ATM, MX2, MTAP, CLPTM1L, PARP1, SLC45A2, TET2, EYS, ANXA9, DOCK3

Gene set: Melanoma
A cell type cancer that has_material_basis_in abnormally proliferating cells derived_from melanocytes which are found in skin, the bowel and the eye. (Human Disease Ontology, DOID_1909)
Link: https://www.ebi.ac.uk/gwas/search?query=Melanoma
